Mtc, Pancreas
Mus musculus, singleCellBase

Papers: The Gustatory Sensory G-Protein GNAT3 Suppresses Pancreatic Cancer Progression in Mouse
Tissue: Pancreas

Markers, PMID 32882403 (5):
- Dclk1 (doublecortin-like kinase 1)
- Cxcl2 (C-X-C motif chemokine ligand 2)
- Vav1 (vav guanine nucleotide exchange factor 1)
- Pou2f3 (POU domain, class 2, transcription factor 3)
- Cxcl1 (C-X-C motif chemokine ligand 1)
